U neuron
Drosophila melanogaster, FlyBase phenotype annotations (phenotypic class, or the anatomical structure affected)

Larval motor neuron that is generated by neuroblast NB7-1, innervates a dorsal or lateral muscle and expresses eve (Cleary and Doe, 2006; Seroka et al., 2020). It is the Notch ON progeny of its ganglion mother cell (Seroka et al., 2020). There are five subtypes, each fasciculating with the intersegmental nerve and terminating on a different muscle according to birth order, with earlier born neurons terminating more distally (Meng et al., 2019).

Identifier: FBbt:00001564
Synonyms: U motor neuron
Parent terms: is a lineage NB7-1 primary motor neuron; is a embryonic/larval motor neuron; is a NB7-1 Notch ON hemilineage primary neuron
Child terms with annotated genes: larval DA2 motor neuron (2); larval DO1 motor neuron (2); larval DO2 motor neuron (2); larval DA3 motor neuron (2); larval LL1 motor neuron (3)

Genes whose perturbation gives this phenotype (20):
- insc (inscuteable): insc<22> (somatic clone) PMID:19782677
- SoxN (SoxNeuro): SoxN<U6-35> PMID:12183374
- hb (hunchback): hb<12> PMID:11861485; hb<hs.PS> (ectopic, heat sensitive) PMID:16481472
- numb (numb): numb<4> PMID:10534619; numb<4> PMID:9550718; numb<3> PMID:9550718; 6 more
- mam (mastermind): mam<C242> PMID:9637687; mam<10> PMID:9550718
- pros (prospero): pros<17> PMID:14973280; pros<17> PMID:16564014
- N (Notch): N<55e11> (somatic clone) PMID:19782677
- gsb-n (gooseberry-neuro): gsb-n<hs.P> PMID:7906390; gsb-n<hs.PZ> PMID:8026326
- cas (castor): cas<24> (embryonic stage, increased number) PMID:36069896
- Rca1 (Regulator of cyclin A1): Rca1<03300> PMID:10331986
- Cph (Chronophage): Cph<1> (embryonic stage, increased number) PMID:36069896
- spdo (sanpodo): spdo<G104> PMID:12919675; spdo<G104> PMID:9550718
- Delta (delta): Delta<3> PMID:9550718; Delta<X> (ectopic, germline clone) PMID:10545245; Delta<M2> (ectopic, germline clone) PMID:10545245
- prd (paired): prd<hs.PL> PMID:7906390
- vnd (ventral nervous system defective): vnd<hs.PM> PMID:9832511
- gsb (gooseberry): gsb<IIX62> PMID:8026326; gsb<525> PMID:9247329; gsb<01155> PMID:9247329; 1 more
- CycA (Cyclin A): CycA<04335> PMID:10331986
- Dr (Drop): Dr<unspecified> PMID:9043082
- Su(H) (Suppressor of Hairless): Su(H)<8> (ectopic, germline clone) PMID:10545245
- Fas2 (Fasciclin 2): Fas2<EB112> PMID:15634769

Further genes annotated to more specific terms (4):
Kr Ank2 futsch DAAM
